# ZFAT (zinc finger and AT-hook domain containing)

Organism: Homo sapiens
Source: ChEA3 tissue library, breast
Content: genes co-expressed with the factor in samples of this tissue

Co-expressed genes (300):
UNC80, INSL6, ZNF519, FGF13, UTS2B, RP11-307A17.2, CCDC125, FAM47E, RP11-453N18.1, ATP5F1AP10, RGR, FUT1, SLC22A20P, LMNTD1, C2CD3, ZNF250, CCDC90B, AC008072.1, STK33, SCGB3A2, ZNF670-ZNF695, ZNF483, GADL1, FAM221A, RP11-551L14.4,
ERVW-1, TAS2R30, CYB5R4, EFCAB3, RP11-153M7.3, RDH16, ENPP6, TUNAR, MTCYBP14, LCLAT1, ZNF471, AC026248.1, LINC00680, IGFL4, PABIR3, GSG1, TSSC2, TAF8, OR4F13P, HEMK2, SULT1C5P, PACRGL, DCDC1, BCO2, WDPCP,
TMC2, TEX9, SCN10A, ALG11, TPM3P9, TBC1D32, SHPRH, BBS5, TIGD1, POFUT3, AC114812.9, TAS2R43, STK3, LDHAL6CP, AMDHD1, AKR1B15, MYOM3, EYS, SUGT1P3, TTC34, ACBD7, B4GALNT2, TPH2, HAMP, ROCK1P1,
CTD-2554C21.2, CD160, ZNF480, RNASEL, RP11-455G16.1, TMEM212, CATSPERB, PATE4, KATNAL2, DZIP3, CLUHP10, REV3L, CYP3A5, CDKL5, KIAA1328, EPPIN, RP11-526A4.1, FAM228B, ZNF429, ZNF253, CECR7, AP002962.1, HTR3B, MAGEB6, CFAP97D1,
PCSK5, RP11-749H20.3, RP5-961K14.2, AL023806.1, CAPS2, WDR89, SLC71A3P, NRXN3, CCDC30, SPIN2A, PCDHA4, ZNF791, TBPL2, MCM9, CTC-539A10.7, AL137860.1, DLEU1, SHC4, GAPDHP50, GLIPR1L2, RP5-1198O20.5, KRT18P33, INTU, MCF2L2, CCDC186,
ZNF124, ESRRAP2, CYB5R5, FRK, NCR2, RP11-308D16.2, OR56A4, ZNF780A, ATP6V1G1P7, IL4, AC073135.3, FRG2EP, CCDC169, LCA5L, RP11-673D15.8, ANKRD36BP2, ZNF233, TIMM23B, AIMP1P1, NKAPP1, RP11-688D15.2, IRAK1BP1, PTP4A1P7, PRDM7, HMGN2P11,
MED9, FRG2B, ST8SIA5, DNAJA1P6, ATP9B, FAM241A, UPRT, TBC1D24, RP11-79P5.10, ZNF725P, TRAV15, CCDC171, AC004854.5, REDIC1, DHRS4, GAB4, MRPL50P1, CT476828.11, CT476828.22, FOXL2NB, ZNF847P, RP11-193H5.9, DYNAP, MAS1LP1, AKR1B1P8,
NDUFA5P9, XXBAC-BPG13B8.11, KLRD1, AE000659.41, CSNK1A1P3, AP000936.5, FRG2C, RP5-935K16.2, INO80C, RIPK3, CHP2, RPS7P9, SLFN12L, AC136352.3, AP000641.1, CCDC122, GTPBP10, SULT1B1, BOLA2P2, VPS13B, SEC11A, ZC3H11D, ATP10B, OR9I3P, PTPN3,
ZNF726, NAP1L6P, RP3-509I19.1, DPY19L2P2, ADAM32, TPRXL, RP11-47I22.4, RP11-616M22.10, ORC4, RP11-641C17.2, ORC2, ACOT11, AC063976.7, PGM5P2, RP11-484L7.2, RP11-536C10.3, RP11-10O17.1, ADCY2, MAB21L3, POLR2D, ARMS2, XRCC2, SLC4A5, TOGARAM1, ZNF765,
SLC25A15P4, CCSER1, RP11-429P3.2, RP11-193H5.7, SMIM10L2A, CTD-2311M21.2, AC079448.1, C2orf81, KRT18P51, MTRFR, FCRL5, CYP46A1, PARP15, TCP11L2, SYF2P2, HYAL4, KCNV1, CES3, FBXO15, ZNF772, C4BPB, ANKRD20A19P, RTN3P1, MOSPD2, OR10D4P,
DISC1, AGO2, GALR1, RP11-74M13.4, ECD, TMEM182, DEPDC4, TCEANC2, FBLN7, BLOC1S6, RP11-574M7.1, PUS7L, TANGO2, ASB3, KCTD18, ASTN2, RP11-169L17.3, CCDC144A, AC007326.1, PPARGC1B, KRT18P6, ACSM2A, PLEKHA5, HTN1, ZNF321P,
USP37, ZNF596, ST13P15, CTD-3006G17.2, FSIP2, RRAS, KPNA5, ACSF3, HTN3, SPATA6L, CFAP69, UGT8, POU5F2, RNGTTP1, USP33, CT476828.20, DEPDC5, FGGY, PCDHGA6, RP11-170L3.7, DELEC1, APOL4, RPAP2, OR5AP2, GSTO2
